Gene list: PMC2491640__F5
Species: Homo sapiens
Database: Harmonizome dataset PFOCR Pathway Figure Associations 2024
Description: Regulatory network of important genes involved in EBV-dependent NPC (Pathway Figure Optical Character Recognition, )
Study: PMC2491640
Link: https://pfocr.wikipathways.org/figures/PMC2491640__F5.html
Set type: pathway
Association: protein-pathway associations extracted from figures in published literature
Measurement: association by literature curation

Genes (24):
CD9, CDK2, CDKN1A, CDX2, DAXX, DEK, EGFR, EMP3, FOS, GADD45A, HOXA9, IMPDH2, JAK3, JUNB, KMO, MAP3K5, MEIS1, MMP9, PBX2, PSPH, PTMA, SP1, STAT3, TKT
